Organism: Mus musculus
Source: miEAA, GO Annotations indirect mature

microRNAs (15):
mmu-miR-126a-5p, mmu-miR-291a-3p, mmu-miR-20b-5p, mmu-miR-93-5p, mmu-miR-106a-5p, mmu-miR-20a-5p, mmu-miR-302d-3p, mmu-miR-679-5p, mmu-miR-302b-3p, mmu-miR-294-3p, mmu-miR-302a-3p, mmu-miR-106b-5p, mmu-miR-468-3p, mmu-miR-17-5p, mmu-miR-295-3p

microRNA set: interleukin-10 receptor activity (GO:0004920)
